ZNF285 (zinc finger protein 285)
Homo sapiens, ChEA3, GTEx co-expression library

Content: the 300 genes whose expression follows the factor's most closely across GTEx samples

Co-expressed genes (300):
TMEM161B-DT, ZNF835, APBB1, SALL2, LINC02693, ZNF582-DT, ZNF781, ANK2, ELAVL3, CAMK2B, AMIGO1, ZNF30, PURG, KCTD8, RPAP2, POLR3F, SMIM13, C3orf18, TMEM240, THAP10, SPTBN4, PWAR6, TTC7B, GPR137C, ZNF549,
RBM4B, TRIM9, GPRASP3, CLASP2, KCTD6, DNAJC27-AS1, KBTBD6, GRIK2, CLIP3, KLC1, KLC2, NRXN2, B4GALNT1, UBAP1L, FAM131B, GRIA4, BEND6, USP22, LZTS3, EID2B, MAPT, RIPPLY2, TRIM46, ABHD14A, CAMTA1,
KLHL22, DENND5B, ZNF542P, RNF112, PRRT1, ICA1L, ZNF382, PRRT2, ZBTB41, ADAM22, ZNF547, RUFY2, NDRG4, DNM3, COA5, ZNF302, PAK5, ZNF470, ANKRD13B, KCND2, SRGAP3, SMCR5, CRTC1, TRIM23, CORO2B,
KIF1B, VN1R1, SLC12A5, RHBDL1, NTM, RIT2, CACNA1B, MAPK9, KIAA0408, CLVS2, AMER3, ATP6V1G2, TSPYL3, ARHGAP21, PSD3, SCRN1, MAGEE2, MYT1, ASIC1, SCN2B, MEGF8, ZSCAN26, OTUD6B-AS1, CNKSR2, PPP2R5B,
CDH10, ZIM2-AS1, PTPRD, PPP1R3F, ADD2, CALN1, ZNF404, FBXO44, PPM1H, FRRS1L, FRS3, NRXN3, SRRM3, SLC2A11, RALYL, SAMD14, ZFP37, STX1B, KCTD2, KCNJ9, GDI1, C14orf132, PAX6, STXBP5L, CA10,
PCDHGC4, REEP2, GPR158, TRPM3, ASIC3, ANK3, SLC8A2, B4GALNT4, NBEA, GRM1, RPS6KL1, SYT9, MATR3, SYNGR1, GPR162, GALNT13, POMGNT2, VSX1, H2AZ2, FAM241B, SH3GL2, KHDC1, DNM1L, SEZ6, HDHD2,
LINC01963, TUBB4A, ENO2, STXBP1, CPT1C, DYNC1H1, IQSEC3, CALM1, VWC2, NDRG3, ROGDI, MTMR9, NAT14, TMEM178A, CHST10, PCBP4, DISP2, CNTNAP1, OIP5-AS1, KCNT1, ACTL6B, DYNLL2, ZFP82, ZNF510, DYNC1I1,
ZNF540, CADM3, LINC01750, PCLO, RIMS1, SNAP91, OPCML, MRFAP1L1, ADGRL1, ZNF248, IGIP, SUGT1, ATP2B2, TSPYL4, SRRM4, ZNF415, CROCCP3, KCNA1, FGF17, MEGF11, RBFOX3, MAPK8IP2, PVALEF, ADGRB3, MAP6D1,
ABCG4, PDZD7, CACNG2, FAM168A, ATP2B3, GNB5, SMIM8, LINC00641, RGS11, SV2A, APBA2, NMNAT2, UNC80, CELF4, TRIM67, ADAM11, ATP6V0E2, SCN2A, PHEX-AS1, RASGRF1, BSN, ZNF461, NLGN2, SNHG33, IGSF21,
RNF144A, AP3B2, IGLON5, HTR5A, MICU3, TTBK1, SLC35B4, SLC35F3, TMEM25, KNDC1, TMEM132E, PGBD1, APC2, RBFADN, CNTN1, SPOCK2, GRIN2C, YPEL4, LINC02060, KCNC1, NCAM1, RAB9B, TMEM145, KCNQ2, GPRASP2,
RNF215, AAK1, KIAA0513, AJM1, GPRASP1, ZNF605, SKA2, SYT4, MTMR7, CAMK4, FGF9, C20orf203, DPP6, FAM131C, GABRD, PHYHIP, WSCD2, GDAP1, EFR3B, FSTL5, SYT3, MPP2, CACNB4, PTPRR, ZNF534,
ZNF112, NUDCD3, ERAS, ORC4, DIRAS2, VPS45, KCND3, ZNF566, DGCR5, TMEM59L, PRNP, LINC01284, CACNG7, PCDHA1, SBK1, ZNF576, GABBR1, ST8SIA1, DOCK3, ACVR2B, RUNDC3B, POU6F1, TOGARAM1, IGDCC3, PPFIA4
